Organism: Rattus norvegicus
Source: Reactome, Enrichment Map gene sets
Note: members projected from human orthologs

Genes (101):
AABR07029195.1, AABR07060610.1, ENSRNOG00000068086, Fau, LOC100910714, LOC120093247, LOC120097744, LOC134480579, Rpl10, Rpl10a, Rpl10l, Rpl11, Rpl12, Rpl12-ps2, Rpl12l2, Rpl13, Rpl13a, Rpl14, Rpl15, Rpl17, Rpl18, Rpl18a, Rpl19, Rpl22, Rpl22l1,
Rpl23, Rpl23al1, Rpl24, Rpl26, Rpl27, Rpl27a, Rpl27al3, Rpl28, Rpl29, Rpl3, Rpl30, Rpl31, Rpl32, Rpl34, Rpl35, Rpl35al8, Rpl36a, Rpl36al1, Rpl36l3, Rpl37, Rpl38, Rpl39, Rpl39l1, Rpl3l, Rpl4,
Rpl5, Rpl6, Rpl7, Rpl7a, Rpl8, Rpl9, Rpl9l2, Rplp0, Rplp1, Rplp2, Rps10, Rps11, Rps12l8, Rps13, Rps14, Rps15, Rps15a, Rps16, Rps17, Rps18, Rps19, Rps2, Rps20, Rps21, Rps23,
Rps24, Rps25, Rps26, Rps26-ps13, Rps27, Rps27a, Rps27l, Rps28, Rps29, Rps3, Rps3a, Rps4x, Rps4x-ps13, Rps5, Rps6, Rps7, Rps8, Rps9, Rpsa, Srp14, Srp19, Srp54a, Srp68, Srp72, Srp9,
Ubbl1

Pathway: SRP-dependent cotranslational protein targeting to membrane
Identifier: R-RNO-1799339.1
